GO Molecular Function Annotations 2023
Organism: Homo sapiens
Source: Harmonizome
curated annotations of genes with molecular functions

PCYT2 (ethanolamine-phosphate cytidylyltransferase activity; Catalysis of the reaction: CTP + ethanolamine phosphate = diphosphate + CDP-ethanolamine. (Gene Ontology, GO_0004306))
DCXR (L-xylulose reductase (NADP+) activity; Catalysis of the reaction: NADP(+) + xylitol = L-xylulose + H(+) + NADPH. (Gene Ontology, GO_0050038))
AGK, CERK (ceramide kinase activity; Catalysis of the reaction: ATP + ceramide = ADP + ceramide-1-phosphate. (Gene Ontology, GO_0001729))
MSRB1 (methionine-R-sulfoxide reductase activity; Catalysis of the reaction: L-methionine R-oxide + thioredoxin = L-methionine + thioredoxin disulfide; can act on free oxidized methionine with specificity for the R enantiomer; does not act on oxidized methionine in peptide linkage. Thioredoxin disulfide is the oxidized form of thioredoxin. (Gene Ontology, GO_0070191))
CCL3, CCL4, CCL5, CNIH4, NES (CCR5 chemokine receptor binding; Interacting selectively and non-covalently with a CCR5 chemokine receptor. (Gene Ontology, GO_0031730))
KYAT1 (cysteine-S-conjugate beta-lyase activity; Catalysis of the reaction: RS-CH2-CH(NH3+)COO- = RSH + NH3 + pyruvate. (Gene Ontology, GO_0047804))
ADRB2 (beta2-adrenergic receptor activity; Combining with epinephrine or norepinephrine to initiate a change in cell activity via activation of a G protein, with pharmacological characteristics of beta2-adrenergic receptors. (Gene Ontology, GO_0004941))
DNA2, EXO1, FEN1, FSCN1, GEN1, SLX1A (5'-flap endonuclease activity; Catalysis of the cleavage of a 5' flap structure in DNA, but not other DNA structures; processes the 5' ends of Okazaki fragments in lagging strand DNA synthesis. (Gene Ontology, GO_0017108))
HMOX1, HMOX2 (heme oxygenase (decyclizing) activity; Catalysis of the reaction: heme + 3 donor-H2 + 3 O2 = biliverdin + Fe2+ + CO + 3 acceptor + 3 H2O. (Gene Ontology, GO_0004392))
HEXIM1 (ATP-dependent polyribonucleotide 5'-hydroxyl-kinase activity; Catalysis of the reaction: ATP + 5'-dephospho-RNA = ADP + 5'-phospho-RNA. (Gene Ontology, GO_0051736))
RBKS (ribokinase activity; Catalysis of the reaction: ATP + D-ribose = ADP + D-ribose 5-phosphate. (Gene Ontology, GO_0004747))
HDDC3 (diphosphoric monoester hydrolase activity; Catalysis of the hydrolysis of a diphosphoester to give a diphosphate group and a free hydroxyl group. (Gene Ontology, GO_0016794))
MTTP (triglyceride transfer activity)
CBS (cysteine synthase activity)
HDAC1, HDAC2, HDAC3, HDAC8 (protein decrotonylase activity)
LIMCH1 (myosin II head/neck binding)
GATB, GATC, QRSL1 (glutaminyl-tRNA synthase (glutamine-hydrolyzing) activity; Catalysis of the reaction: L-glutamine + glutamyl-tRNA(Gln) + ATP = L-glutamate + glutaminyl-tRNA(Gln) + phosphate + ADP. (Gene Ontology, GO_0050567))
PIGG (CP2 mannose-ethanolamine phosphotransferase activity; Catalysis of the reaction: ethanolamine phosphate + Man-alpha-(1,2)-Man-alpha-(1,2)-Man-alpha-(1,6)-R = Man-alpha-(1,2)-Man-alpha-6-P-EtN-(1,2)-Man-alpha-(1,6)-R; R is Man-alpha(1,4)-GlcNH2-inositol-PO4-lipid. This reaction is the transfer of ethanolamine phosphate to C6 of second mannose in the GPI lipid precursor CP2. (Gene Ontology, GO_0051267))
ASMT (acetylserotonin O-methyltransferase activity; Catalysis of the reaction: S-adenosyl-L-methionine + N-acetylserotonin = S-adenosyl-L-homocysteine + melatonin. Melatonin is also known as N-acetyl-5-methoxytryptamine. (Gene Ontology, GO_0017096))
GLYATL1, GLYATL1B (glutamine N-acyltransferase activity; Catalysis of the reaction: acyl-CoA + L-glutamine = CoA + N-acyl-L-glutamine. (Gene Ontology, GO_0047946))
TGDS (dTDP-glucose 4,6-dehydratase activity; Catalysis of the reaction: dTDP-glucose = dTDP-4-dehydro-6-deoxy-alpha-D-glucose + H(2)O. (Gene Ontology, GO_0008460))
OXER1 (5(S)-hydroxyperoxy-6E,8Z,11Z,14Z-icosatetraenoic acid binding; Interacting selectively and non-covalently with 5(S)-hydroxyperoxy-6E,8Z,11Z,14Z-icosatetraenoic acid, a straight-chain fatty acid with twenty carbon atoms and four double bonds. (Gene Ontology, GO_0050648))
CCR7 (chemokine (C-C motif) ligand 19 binding; Interacting selectively and non-covalently with chemokine (C-C motif) ligand 19. (Gene Ontology, GO_0035757))
GFUS (GDP-mannose 3,5-epimerase activity)
ACSS1, ACSS2, ACSS3 (propionate-CoA ligase activity)
SYK (interleukin-15 receptor binding; Interacting selectively and non-covalently with the interleukin-15 receptor. (Gene Ontology, GO_0016170))
IL11 (interleukin-11 receptor binding; Interacting selectively and non-covalently with the interleukin-11 receptor. (Gene Ontology, GO_0005142))
MTFMT (methionyl-tRNA formyltransferase activity; Catalysis of the reaction: 10-formyltetrahydrofolate + L-methionyl-tRNA + H2O = tetrahydrofolate + N-formylmethionyl-tRNA. (Gene Ontology, GO_0004479))
CGA, FSHB (follicle-stimulating hormone activity; The action characteristic of follicle-stimulating hormone (FSH), a gonadotrophic glycoprotein hormone secreted, in mammals, by the anterior pituitary gland. Upon receptor binding, FSH stimulates growth of Graafian follicles in the ovaries in females, and stimulates the epithelium of the seminiferous tubules to increase spermatogenesis. (Gene Ontology, GO_0016913))
ACE, AGTR1 (bradykinin receptor binding; Interacting selectively and non-covalently with a bradykinin receptor. (Gene Ontology, GO_0031711))
